# Hemianopsia

Organism: Homo sapiens
Source: DisGeNET, all sources
Class: Disease or Syndrome

Score 0.1 to 0.3 (35):
GNAQ HARS1 MT-TC MT-CO1 MT-CO2 MT-CO3 MT-CYB MT-ND1 MT-ND4 MT-ND5 MT-ND6 MT-TF MT-TH MT-TK MT-TL1 MT-TQ MT-TS1 MT-TS2 MT-TV MT-TW MYO7A USH2A CLRN1 USH1C CIB2
ARSG WHRN SETD5 CDH23 PCDH15 PDZD7 ADGRV1 CEP78 USH1G TUBB2B

Score below 0.1, mostly text-mined (6):
GH1, IGF1, PLXNA2, POMC, PRL, PTPRF

UMLS: C0018979
